# B cell activation

Organism: Mus musculus
Source: Gene Ontology annotations
Aspect: biological process
Evidence codes: IBA biological aspect of ancestor; IDA direct assay; IEA electronic annotation; IMP mutant phenotype; ISO sequence orthology; ISS sequence or structural similarity; TAS traceable author statement

The change in morphology and behavior of a mature or immature B cell resulting from exposure to a mitogen, cytokine, chemokine, cellular ligand, or an antigen for which it is specific.

Genes annotated directly (26):
- Bank1 (B cell scaffold protein with ankyrin repeats 1): involved in, IBA; IEA; ISO
- Btk (Bruton agammaglobulinemia tyrosine kinase): involved in, IEA
- C3 (complement component 3): acts upstream of or within, ISO | involved in, IEA; ISO
- Cd22 (CD22 antigen): involved in, IBA; IEA; ISO
- Cd40 (CD40 antigen): acts upstream of or within, IDA PMID:14594818; IDA PMID:16546095 | involved in, IEA; IBA; ISO
- Cd79a (CD79A antigen (immunoglobulin-associated alpha)): involved in, IMP PMID:16860757
- Cd86 (CD86 antigen): acts upstream of or within, IDA PMID:19734906 | involved in, IDA PMID:23241883
- Chrna4 (cholinergic receptor, nicotinic, alpha polypeptide 4): acts upstream of or within, IMP PMID:15963492
- Chrna7 (cholinergic receptor, nicotinic, alpha polypeptide 7): acts upstream of or within, IMP PMID:15963492; IMP PMID:16253349
- Chrnb2 (cholinergic receptor nicotinic beta 2 subunit): acts upstream of or within, IMP PMID:15963492; IMP PMID:16253349
- Cmtm7 (CKLF-like MARVEL transmembrane domain containing 7): acts upstream of or within, IMP (happens during response to lipopolysaccharide) PMID:32022930
- Cr2 (complement receptor 2): acts upstream of or within, ISO | involved in, ISO
- Cxcr5 (C-X-C motif chemokine receptor 5): involved in, IEA
- Hdac5 (histone deacetylase 5): involved in, TAS PMID:12711221
- Hdac7 (histone deacetylase 7): involved in, TAS PMID:12711221
- Hdac9 (histone deacetylase 9): involved in, TAS PMID:12711221
- Lat2 (linker for activation of T cells family, member 2): involved in, IEA; IBA; ISO; ISS PMID:12514734
- Malt1 (MALT1 paracaspase): acts upstream of or within, IMP PMID:14576442 | involved in, IBA
- Pfdn1 (prefoldin 1): acts upstream of or within, IMP PMID:18566413
- Phb1 (prohibitin 1): involved in, IDA PMID:23241883
- Phb2 (prohibitin 2): involved in, IDA PMID:23241883
- Pik3cd (phosphatidylinositol-4,5-bisphosphate 3-kinase catalytic subunit delta): acts upstream of or within, IMP PMID:12235209 | involved in, IEA
- Prkcb (protein kinase C, beta): involved in, IMP PMID:12118249
- Rasgrp1 (RAS guanyl releasing protein 1): involved in, IBA; IEA; ISO
- Tnfsf13b (tumor necrosis factor (ligand) superfamily, member 13b): involved in, IMP (occurs in spleen) PMID:17581616
- Txlna (taxilin alpha): acts upstream of or within, IDA PMID:9798653

Genes annotated directly: involved in, IEA; ISO (5):
Ephb2 Hspd1 Lax1 Ms4a1 Plcg2

Further genes annotated to more specific terms (185):
6030468B19Rik Abl1 Ada Adam10 Adam17 Adgrg3 Ahr Aicda Aqp8 Atm Atp11c Bak1 Batf Bax Bcl11a Bcl2 Bcl3 Bcl6 Card11 Ccr6 Cd180 Cd19 Cd24a Cd27 Cd40lg
Cd70 Cd79b Cdh17 Cebpg Cfb Clcf1 Ctps1 Dcaf1 Dclre1c Dll1 Dnajb9 Dock10 Dock11 Dpp4 Enpp1 Ep300 Ercc1 Exo1 Exosc3 Exosc6 Ezh2 Flt3 Flt3l Fnip1 Fosl2
Foxp1 Fzd9 Gapt Gimap1 Gm11690 Gm13271 Gm13275 Gm13276 Gm13283 Gon4l Gpr183 Gps2 Hhex Hmga1 Icosl Ifna1 Ifna11 Ifna12 Ifna13 Ifna14 Ifna15 Ifna16 Ifna2 Ifna4 Ifna5
Ifna6 Ifna7 Ifna9 Ifnab Ifnb1 Ifne Ifnk Ighe Ighg1 Ighm Igkc Igkj5 Ikzf1 Ikzf3 Il21 Il6 Il7r Il9 Il9r Irf2bp2 Irf8 Itfg2 Itm2a Jak3 Jmjd1c
Kit Lef1 Lfng Lgals1 Lgals8 Lig4 Lrrc8a Lyl1 Lyn Mef2c Mfng Mir17 Mir18 Mir19a Mir19b-1 Mir20a Mir92-1 Mlh1 Msh2 Msh6 Muc19 Myb Nbn Ncaph Nfam1
Nfatc1 Nfkbiz Nhej1 Nkx2-3 Notch2 Ntrk1 Onecut1 Pcyt1a Phf14 Pik3r1 Plcl2 Polm Pou1f1 Pou2af1 Pou2f2 Prkcd Prkdc Ptk2b Ptpn2 Ptprc Ptprj Rabl3 Rag1 Rag2 Rbpj
Rnf168 Rnf8 Sanbr Shb Slamf8 Slc25a5 Slc39a7 Smc2 Smc4 Sp3 Spi1 Spib St3gal1 Stat3 Swap70 Syvn1 Taok3 Tcf3 Tcirg1 Tlr4 Tnfaip3 Top2b Tpd52 Traf3ip2 Trp53
Tshr Ung Vav1 Vpreb1a Vpreb1b Xrcc4 Yy1 Zbtb1 Zbtb35 Zbtb7a

Identifier: GO:0042113
Synonyms: B lymphocyte activation; B-cell activation; B-lymphocyte activation
Parent terms: is a lymphocyte activation
Child terms with annotated genes: B cell activation involved in immune response (84); B cell differentiation (141); B cell proliferation (36)
